Organism: Aspergillus nidulans FGSC A4
Source: Gene Ontology annotations
Aspect: biological process
Evidence codes: IGI genetic interaction; IMP mutant phenotype

Genes annotated directly (2):
- imeB (protein imeB): involved in, IGI with AspGD:ASPL0000049609 PMID:19210625; IMP PMID:19210625
- velB (protein velB): acts upstream of or within, IMP PMID:18556559

Further genes annotated to more specific terms (14):
- ANIA_06517 (replication factor C subunit 4)
- lreA (GATA transcription factor LreA)
- fphA (protein fphA)
- ANIA_07325 (DNA-directed DNA polymerase delta POL3)
- rad14 (DNA repair protein RAD14)
- atrA (protein kinase MEC1)
- ANIA_04331 (DNA repair protein RAD10)
- ANIA_00387 (deoxyribodipyrimidine photo-lyase PHR1)
- ANIA_06303 (replication factor C subunit 1)
- ANIA_06300 (replication factor C subunit 5)
- ANIA_07308 (uncharacterized protein)
- ANIA_04272 (DNA repair protein RAD16)
- ANIA_00604 (UV-endonuclease UVE-1)
- ANIA_02969 (replication factor C subunit 2)

GO term: cellular response to light stimulus
Any process that results in a change in state or activity of a cell (in terms of movement, secretion, enzyme production, gene expression, etc.) as a result of a light stimulus, electromagnetic radiation of wavelengths classified as infrared, visible or ultraviolet light.
Identifier: GO:0071482
Parent terms: is a response to light stimulus; is a cellular response to radiation
Child terms with annotated genes: cellular response to UV (12); cellular response to blue light (2); cellular response to red or far red light (1)
